adult flight muscle tendon cell
Drosophila melanogaster, FlyBase phenotype annotations (phenotypic class, or the anatomical structure affected)

Tendon cell of a flight muscle. It develops from the wing disc epithelium (Soler et al., 2016).

Identifier: FBbt:00053270
Synonyms: flight muscle MAS; flight muscle muscle attachment site
Parent terms: is a adult tendon cell; part of flight muscle

Genes whose perturbation gives this phenotype (1):
- CG32121 (uncharacterized protein): tono<1> (P-stage) PMID:39163855
